Organism: Homo sapiens
Source: Harmonizome dataset DGIdb Drug Targets 2026
Set type: drug
Association: protein-drug associations by data aggregation and curation
Measurement: association by data aggregation

Genes (1):
GRM7

Set: MAP4
microtubule-associated protein 4. The protein encoded by this gene is a major non-neuronal microtubule-associated protein. This protein contains a domain similar to the microtubule-binding domains of neuronal microtubule-associated protein (MAP2) and microtubule-associated protein tau (MAPT/TAU). This protein promotes microtubule assembly, and has been shown to counteract destabilization of interphase microtubule catastrophe promotion. Cyclin B was found to interact with this protein, which targets cell division cycle 2 (CDC2) kinase to microtubules. The phosphorylation of this protein affects microtubule properties and cell cycle progression. Multiple transcript variants encoding different isoforms have been found for this gene. [provided by RefSeq, Aug 2008] (NCBI Entrez Gene Database, 4134)
Link: https://dgidb.org/results?searchType=drug&searchTerms=MAP4
